Organism: Xenopus laevis
Source: Alliance of Genome Resources disease annotations
Evidence codes: IEA electronic annotation

Associated genes (3):
- ikbkg.L (inhibitor of nuclear factor kappa B kinase subunit gamma L homeolog): implicated via orthology, IEA based on IKBKG (Hsa)
- meis2.L (Meis homeobox 2 L homeolog): implicated via orthology, IEA based on MEIS2 (Hsa)
- meis2.S (Meis homeobox 2 S homeolog): implicated via orthology, IEA based on MEIS2 (Hsa)

Further genes annotated to more specific terms (15):
stim1.S, cntnap2.L, drd4.L, cntnap2.S, syn1.S, rnf168.S, drd4.S, foxp2.L, rnf168.L, syn1.L, foxp2.S, dcdc2.S, dcdc2.L, dnaaf4.L, stim1.L

Disease: learning disability
A specific developmental disorder that involves difficulty in scholastic skills such as reading, writing, spelling, reasoning, recalling and/or organizing information resulting from the brain's inability to receive and process information.
Identifier: DOID:8927
Synonyms: academic skill disorder; adult learning disorder; adult learning disorders; Developmental Academic Disorder; Developmental Academic Disorders; Developmental Disorders of Scholastic Skills
Parent terms: is a specific developmental disorder; is a communication disorder; is a Neurodevelopmental Disorders
Child terms with annotated genes: Riddle syndrome (2); reading disorder (11); Epilepsy, X-linked, with or without impaired intellectual development and dysmorphic features (2)
